Set: Acute articular rheumatism
Species: Homo sapiens
Database: Enrichr library Rare Diseases GeneRIF ARCHS4 Predictions
Set type: genes associated with a disease
Resource: https://www.ncbi.nlm.nih.gov/gene/about-generif

Genes (200):
ABCD1, PIK3R5, NOD2, ANXA11, IL13RA1, PTGS2, TNFRSF1A, RAPGEF1, PARP10, MYO9B, MAN2B1, IRF7, SLC43A2, NCF1C, TRIM25, CHST15, LCP1, PFKFB3, NCF1B, SMAP2, IL17RA, OSCAR, CCR1, GPR84, NFKB2,
GRINA, CEBPB, FCER1G, TMBIM1, METRNL, TGFB1, RPS6KA1, NADK, ARHGEF11, CD4, GPSM3, MSC, ACSL1, TYMP, ADAM8, ARRB2, ARHGAP27, AQP9, ICAM1, NUCB1, PLAUR, IRAK2, NFKB1, ZNFX1, TNFRSF1B,
TBXAS1, SUSD6, AOAH, NINJ1, LILRB4, TYROBP, SPHK1, CASP5, SECTM1, C5AR1, IL10RA, ARHGAP31, SIGLEC9, IL4R, GPR132, VASP, SIRPA, NFKBIE, EHD1, LRRC25, GRAMD1A, RHOG, CYTH1, PIK3AP1, TOM1,
SRC, CD68, LCP2, MGAT1, LAMP1, PRKCD, BCL3, EHBP1L1, LITAF, STK40, FMNL1, PTAFR, CYTH4, RIPK1, NCF2, CTSZ, STX11, PLEKHO1, LRP10, SQOR, RASSF5, PIM3, TBC1D2B, MYD88, ELF4,
ADORA2A, MOB3C, IFNGR2, GNAI2, PLEKHO2, RELB, WAS, FCGRT, ADGRE2, SOD2, ZC3H12A, HLA-B, FURIN, NCF1, ARAP1, TMEM127, C1QC, CCRL2, LILRA6, MMP19, RNF19B, VSIR, TLR2, DHX58, MPEG1,
TNFAIP2, AMPD3, SLC2A6, APOBR, TICAM1, IL6R, MAPKAPK2, SOCS3, HCLS1, AP5B1, NFAM1, CD40, TLR8, LILRB2, IFI30, TAP1, IRF5, LILRB1, CSF2RB, CTSS, ELL, IRF1, SPI1, MYO1G, SIGLEC1,
MAP2K3, FOSL2, PSAP, CTDSP1, THEMIS2, TCIRG1, ITGAX, PILRA, DRAM1, GMIP, TPP1, PML, STAT6, MX2, STXBP2, TLN1, GBP2, LYN, HELZ2, LAPTM5, SLAMF7, TNFRSF14, CD274, HCK, CHMP4B,
FGR, MVP, EFHD2, TLR4, TRAF1, EMILIN2, RIN3, C3AR1, LILRB3, GRN, LGALS9, PPP1R18, SLC15A3, CD14, ARHGEF2, NPL, HLA-E, PARP12, CCR5, TNIP1, HLA-A, UNC93B1, OGFR, SBNO2, ADGRE5
